GO term: regulation of ketone metabolic process
Species: Canis lupus familiaris
Database: Gene Ontology annotations
Description: Any process that modulates the chemical reactions and pathways involving any of a class of organic compounds that contain the carbonyl group, CO, and in which the carbonyl group is bonded only to carbon atoms. The general formula for a ketone is RCOR, where R and R are alkyl or aryl groups.
Identifier: GO:0010565
Parent terms: is a regulation of metabolic process
Regulates: regulates ketone metabolic process
Child terms with annotated genes: regulation of ketone biosynthetic process (9); regulation of fatty acid metabolic process (52); regulation of aldosterone metabolic process (2); regulation of bile acid biosynthetic process (7)
Aspect: biological process
Evidence codes: IEA electronic annotation

Genes annotated directly (3):
- NCOR2 (nuclear receptor corepressor 2): involved in, IEA
- PDK2 (pyruvate dehydrogenase kinase 2): involved in, IEA
- PDK4 (pyruvate dehydrogenase kinase 4): involved in, IEA

Further genes annotated to more specific terms (67):
ABCB11, ABCD1, ABCD2, ACACB, ADCK2, ANGPTL4, APOA4, APOA5, APOC2, APPL2, BGLAP, BRCA1, CLCN2, CYP7A1, DCAF5, DGKQ, EGR1, ELOVL5, ERLIN1, ERLIN2, ETFBKMT, FANCD2OS, FGF19, FGFR4, GDF15,
GIP, H6PD, IL1B, INS, IRS1, IRS2, KCNMA1, KIF12, KLHL25, LONP2, MID1IP1, MLXIPL, MLYCD, MTLN, NCOR1, NME1, NR1D1, PDK1, PDK3, PGK1, PIBF1, PLA2G3, PLAA, PLIN5, PPARA,
PPARD, PPARG, PPTC7, PRKAG2, PROX1, SIRT4, SIRT5, SLC22A13, SLC45A3, SOX9, STAR, STARD4, TRIB3, TWIST1, TYSND1, UBR4, WDTC1
